Organism: Homo sapiens
Source: Enrichr library ARCHS4 Kinases Coexp
Set type: genes whose expression correlates most with the named gene across public RNA-seq samples
Resource: http://amp.pharm.mssm.edu/archs4

Genes (299):
ABCA9, ABCC9, AC008072.1, AC009299.4, AC024560.3, AC026150.6, AC079248.1, AC079753.4, ACKR2, ACOT11, ADAM32, ADAMTSL3, ADAP1, ADGRF2P, AGO2, AKR1B15, AL023806.1, ALG11, ALPK1, ANKEF1, ANKLE1, ANKRD20A19P, ANKRD20A3P, ANKRD36BP2, AOPEP,
AP002962.1, AP4S1, APOL4, ARHGAP28, ARL10, ARL17A, ASB3, ASB4, ASPA, ASTN2, ATP10B, ATP9B, ATXN3, B4GALNT2, BLOC1S6, BORCS8, BTBD19, C12orf60, C12orf76, C2CD3, C4BPB, C4orf36, C9orf152, CA5A, CACNA1A,
CAPS2, CCDC122, CCDC125, CCDC144A, CCDC169, CCDC30, CDKL5, CECR7, CEP43, CFAP54, CFAP69, CFAP92, CFLAR, CHST12, CLN5, CMSS1, CNKSR3, CNTNAP3B, CORIN, CRYBB2P1, CSMD1, CSTPP1, CTD-2554C21.2, CYB5R4, CYB5R5,
CYP3A5, CYP46A1, CYSLTR1, DDHD1, DELEC1, DMD, DNAJC10, DNM1P51, DPY19L2P2, DYNAP, EFCAB12, EFCAB3, EFCAB6, EFHC1, EPB41L4A, EPPIN, ERVW-1, FAM120C, FAM153B, FAM169BP, FAM221A, FAM228B, FAM241A, FAM27E3, FAM47E,
FBXO15, FCRL5, FGF13, FGGY, FLRT2, FOXD4L5, FOXL2NB, FRK, FSIP2, FTO, GADL1, GALR1, GLIPR1L2, GNRHR2, GOLGA2P5, GPR137C, GSG1, GSTM2, GSTO2, GTF2IRD2, GYG2P1, HELB, HLA-DQA1, HLA-L, HLA-V,
HNRNPA1P54, HOOK3, HOXB13, HTN1, HTN3, HTRA4, HYKK, IGFL4, IGSF9, INO80C, INTU, KCNB1, KCNE4, KCNJ5, KCNJ6, KCNK6, KCNV1, KIAA1328, KIAA2012, KIF6, KIR3DX1, KLF8, KLRD1, KPNA5, KRT26,
KYNU, LDHAL6CP, LHFPL5, LINC02898, MAB21L3, MBD5, MC2R, MCF2L2, MGAT4C, MIPOL1, MORC4, MPV17L, MROH7, MTRFR, MYH7B, MYOM3, MYORG, NAV3, NDP, NEDD4, NEGR1, NFX1, NOPCHAP1, NOS1, NPAP1,
NPIPB4, NUPR1, NXNL2, ODF2L, OLA1P3, OPA3, OPHN1, OR11A1, ORC4, PARP11, PARP15, PCDHA4, PCSK5, PDE11A, PDE4DIP, PDP2, PEAK1, PEX26, PGM5P2, PIPSL, PKD1L2, POLR1HASP, POTEC, POU2AF1, PPIAL4G,
PRDM5, PUS7L, RAD51D, RASEF, REXO1L1P, RILPL1, RNFT2, ROCK1P1, RP11-1023L17.2, RP11-10O17.1, RP11-124L9.2, RP11-153M7.3, RP11-307A17.2, RP11-308D16.2, RP11-455G16.1, RP11-47I22.4, RP11-484L7.2, RP11-526A4.1, RP11-574M7.1, RP11-749H20.3, RP11-814E24.1, RP11-822E23.6, RP5-1000K24.2, RP5-1063M23.3, RPAP2,
RPS6KA5, SCLY, SEPTIN7P2, SFT2D2, SHC4, SHISA9, SLC14A2, SLC22A25, SLC27A5, SLC35E3, SLC44A3-AS1, SLC4A5, SLC9A4, SLFN12L, SPATA6L, SPINK9, SPTLC3, SRD5A1, SSTR2, STARD9, STK3, STK33, SULT1B1, SZT2, TACC2,
TBC1D29P, TBC1D8B, TCAF2, TCTN1, TECRL, TEX35, TEX9, TIGD1, TMC2, TMEM182, TMEM192, TMEM212, TMEM45A, TMEM78, TOGARAM2, TPH2, TRAPPC3L, TRIM72, TTC34, TTC7B, UNC80, USP8, UTS2B, WDPCP, WFDC1,
WHAMMP3, WTIP, XAF1, XRCC2, ZBTB8B, ZC3H11D, ZDHHC15, ZNF26, ZNF280D, ZNF333, ZNF347, ZNF37A, ZNF37BP, ZNF445, ZNF471, ZNF506, ZNF519, ZNF562, ZNF585B, ZNF670-ZNF695, ZNF774, ZNF793, ZNF891, ZSCAN30

Gene list: MYLK3 human kinase ARCHS4 coexpression
